Organism: Danio rerio
Source: Gene Ontology annotations
Aspect: biological process
Evidence codes: IMP mutant phenotype

Genes annotated directly (2):
- erbb3b (erb-b2 receptor tyrosine kinase 3b): acts upstream of or within, IMP PMID:16875686
- nsfa (N-ethylmaleimide-sensitive factor a): acts upstream of or within, IMP PMID:16875686

GO term: myelination of anterior lateral line nerve axons
The formation of compact myelin sheaths around the axons of the anterior lateral line nerve.
Identifier: GO:0048914
Parent terms: is a myelination of lateral line nerve axons; part of anterior lateral line nerve glial cell morphogenesis involved in differentiation
